# extrinsic apoptotic signaling pathway

Organism: Canis lupus familiaris
Source: Gene Ontology annotations
Aspect: biological process
Evidence codes: IBA biological aspect of ancestor; IEA electronic annotation; ISS sequence or structural similarity

The series of molecular signals in which a signal is conveyed from the cell surface to trigger the apoptotic death of a cell. The pathway starts with either a ligand binding to a cell surface receptor, or a ligand being withdrawn from a cell surface receptor (e.g. in the case of signaling by dependence receptors), and ends when the execution phase of apoptosis is triggered.

Genes annotated directly (1):
- TGFB1 (transforming growth factor beta 1): involved in, IEA; ISS

Genes annotated directly: involved in, IBA; IEA (4):
- G0S2 (G0/G1 switch 2)
- SIVA1 (SIVA1 apoptosis inducing factor)
- TNFRSF1B (TNF receptor superfamily member 1B)
- TNFSF12 (tumor necrosis factor (ligand) superfamily, member 12)

Genes annotated directly: involved in, IEA (22):
- A0A8I3MTT2
- ACVR1B (activin A receptor type 1B)
- BAD (BCL2 associated agonist of cell death)
- BAG3 (BAG cochaperone 3)
- CD27 (CD27 molecule)
- CD70 (CD70 molecule)
- FADD (Fas associated via death domain)
- FASLG (Fas ligand)
- GSK3A (glycogen synthase kinase 3 alpha)
- GSK3B (glycogen synthase kinase 3 beta)
- IFNG (interferon gamma)
- IL12A (interleukin 12A)
- INHBA (inhibin subunit beta A)
- MLLT11 (MLLT11 transcription factor 7 cofactor)
- NGFR (nerve growth factor receptor)
- PDPK1 (3-phosphoinositide dependent protein kinase 1)
- RIPK1 (receptor interacting serine/threonine kinase 1)
- RNF41 (ring finger protein 41)
- SMAD4 (SMAD family member 4)
- TGFB2 (transforming growth factor beta 2)
- TNF (tumor necrosis factor)
- TRADD (TNFRSF1A associated via death domain)

Further genes annotated to more specific terms (25):
BAK1 BAX BCL2 BCL2A1 BCL2L1 BCL2L2 BLOC1S2 BOK CASP8 CASP8AP2 DAXX DDX47 DEDD DEDD2 DELE1 ERBB3 FAS GABARAP IL18 ITGAV LOC100688321 MCL1 NFKBIZ NGF ZDHHC3

Identifier: GO:0097191
Synonyms: extrinsic apoptotic pathway; extrinsic apoptotic signalling pathway
Parent terms: is a cell surface receptor signaling pathway; is a apoptotic signaling pathway
Child terms with annotated genes: extrinsic apoptotic signaling pathway via death domain receptors (17); death-inducing signaling complex assembly (1); extrinsic apoptotic signaling pathway in absence of ligand (13); B cell receptor apoptotic signaling pathway (1)
